# HES7 (hes family bHLH transcription factor 7)

Organism: Homo sapiens
Source: ChEA3 tissue library, pancreas
Content: genes co-expressed with the factor in samples of this tissue

Co-expressed genes (300):
RP11-439L8.2 RP11-432N13.2 HSP90B3P ZNF92 ACTG1P19 NIFKP6 TAS1R1 OR8B7P AC007318.5 NUS1P1 ZNF355P MTND4P26 ST13P18 DBF4P1 RP11-62E14.2 ST13P4 RP11-340I6.5 RPL29P33 RP11-160A9.3 RP11-117N2.2 EFCAB10 ST13P5 RP11-680E19.1 AC078899.3 EEF1A1P25
HNRNPA1P26 EEF1A1P30 GAPDHP2 TUBBP10 TEKT3 EMILIN3 MSTN RP11-561N12.2 RP4-814D15.2 RPL7AP10 ZNF729 EEF1A1P5 RP6-22P16.1 ZNF737 CTD-2116N17.1 ZNF43 SNX27 CDR1 RP11-345I18.4 ADHFE1 HNRNPCP3 HMGB3P14 STPG2 RPL7P10 DSCR8
ZNF107 RP11-211G3.2 HIGD1AP14 ZNF736P1Y RPL7P26 SRMP2 RP11-484L7.1 MTND5P29 BNIP3P8 RP11-146N23.1 CYP11A1 RP11-359H18.2 RP11-39C10.1 ZNF208 ZNF728 RP11-488L18.4 CROCCP5 RP11-255H23.2 ZNF680P1 RP5-1021I20.4 EEF1A1P19 SYNJ2BP-COX16 TMEM14EP TSPYL1 ST13P3
RP11-613H2.2 AC078899.1 EEF1A1P8 HNRNPA1P23 C6orf163 PPP1CC ZNF733P MTRNR2L4 ZNF676 PABPC1P1 FNBP1P1 EEF1A1P29 IPO7P1 ZNF849P ST13P20 ZNF519P3 TNPO1P3 AL161905.1 RP11-32B5.1 SINHCAFP1 FAM220A NAP1L1P2 RP11-608O8.2 RP11-302B13.5 TRDMT1
WDR17 CH17-260O16.1 RP11-536C10.12 TFAP2C ZNF679 FTH1P20 CTB-50E14.5 AC011043.2 AC011841.1 RP11-262D11.2 RPS6P22 TPT1P6 ZNF595 RP11-953B20.2 CTD-2073O6.1 HMGN2P28 NPM1P27 PABPC1P2 THAP10 AC027612.1 CTD-2272G21.2 DTWD2 ACSM6 CTD-2561J22.2 RP11-561B11.1
ZNF680 ELK2BP EEF1A1P14 CTD-2571L23.9 RP11-114M5.1 AC005480.1 RPL3P7 PDLIM1P1 KLHL2P1 HSP90AB7P RPL29P22 FKBP4P6 NPM1P32 RP4-607J2.1 HSP90B2P AC010468.1 RP11-365D23.4 RP3-347M6.2 MAGOH2P ZNF735 TFAMP1 METTL15P3 NPM1P10 RP11-760D2.7 HNRNPA1P27
ADH5P2 NIFKP2 RAP1AP HSP90AA6P ZNF98 RP11-557F20.2 RP11-88E18.1 GPATCH11P1 CLIC1P1 RP4-791C19.1 RP11-341D18.6 SLC25A15P2 RP11-47G4.1 RP11-1082L8.1 RP11-361A23.2 RPL23AP78 RP11-293D9.2 CTB-88F18.2 AC013429.4 CHCHD3P3 RP11-204C16.4 HNRNPA1P57 CNOT7P2 SPHAR RP11-569A2.2
RP11-101E19.8 RP11-791G16.4 RP11-175B9.3 RP11-372K20.1 RP11-57B24.2 ST13P15 ZNF725P PIGPP2 FAM8A3P RP11-32B5.2 RP11-182N22.7 RP5-837M10.1 RP11-162I7.2 RP11-58H15.3 RP5-1053E7.3 ZNF736P6Y ZFRP1 ZNF736P5Y SLC25A6P3 CTB-1I21.2 ZNF479 CTD-2122P11.1 RP11-760D2.4 H2BP1 RP11-10F11.2
RPL21P47 RPL21P75 OR10AE1P ST13P21 CTD-2119L1.1 TPT1P14 PIGPP3 RP11-81H14.3 HNRNPA1P66 YBX1P3 RP11-58A17.2 RP3-472M2.2 FAM220BP RPL21P129 RP11-665C16.1 IL2 SMARCE1P2 FCF1P5 GAPDHP76 ST13P16 RP1-319M7.2 RPL23AP50 HNRNPCP10 RPS27AP2 DIPK1A
RP11-225N10.3 RP11-813P10.2 RP4-792G4.3 RPL23AP73 ICE1 NFYAP1 PRELID3BP10 KRT8P25 CTD-2015H6.2 RP11-274J15.2 YWHAZP7 PTTG1P1 RPL23AP18 RNASE8 EEF1A1P42 MAPK6P2 RP11-19G24.1 HNRNPCP6 RPL21P109 RBMXP1 RP1-101G11.2 UBE2CP1 RP3-355L5.3 HNRNPKP2 GDI2P1
RP11-629O4.1 HNRNPA1P7 RP11-214J9.1 BEND3P2 HNRNPA1P6 RP5-933K21.2 HNRNPA1P28 BTBD10P1 VDAC2P1 SLC2A3P4 RP11-355K23B.1 SHCBP1L RP11-173A6.2 HNRNPCL1 RP11-317B3.2 ZNF138 ADH5P3 YWHAEP5 RAP1BP3 BTBD10P2 HERC2P10 TOMM20P1 RP1-281H8.3 CLDN20 RP11-30L15.4
AC002519.6 RPS4XP18 C22orf23 RP11-56H16.1 ADH5P4 RPS26P3 EEF1A1P38 HRC CDC42P2 EEF1A1P1 RP11-136C24.1 RPL7P50 RP11-423F24.3 RP11-446E9.1 PDXDC2P RP11-454P7.1 HSPD1P1 RP11-444J21.2 RP11-163G10.2 CTC-250P20.1 RPL23AP52 RP11-1042B17.1 RP11-959F10.5 AC073055.2 RPLP0P7
